# regulation of protein serine/threonine kinase activity (GO:0071900)

Organism: Homo sapiens
Source: miEAA, GO Annotations indirect mature

microRNAs (47):
- hsa-miR-130b-3p
- hsa-miR-155-3p
- hsa-miR-183-5p
- hsa-miR-23b-3p
- hsa-miR-132-3p
- hsa-miR-32-5p
- hsa-miR-216a-5p
- hsa-miR-199b-5p
- hsa-miR-203a-3p
- hsa-miR-199a-5p
- hsa-miR-126-3p
- hsa-miR-548at-5p
- hsa-miR-138-5p
- hsa-let-7c-5p
- hsa-miR-33a-5p
- hsa-miR-181b-5p
- hsa-miR-155-5p
- hsa-miR-181c-5p
- hsa-miR-615-3p
- hsa-miR-133b
- hsa-miR-449b-5p
- hsa-miR-203a-5p
- hsa-miR-373-3p
- hsa-miR-543
- hsa-miR-181a-5p
- hsa-miR-34a-5p
- hsa-miR-124-3p
- hsa-miR-217-5p
- hsa-miR-215-5p
- hsa-miR-301a-3p
- hsa-miR-221-3p
- hsa-miR-34a-3p
- hsa-miR-92a-3p
- hsa-miR-4474-5p
- hsa-miR-520c-3p
- hsa-miR-22-3p
- hsa-miR-92b-3p
- hsa-miR-128-3p
- hsa-miR-142-5p
- hsa-miR-29c-3p
- hsa-miR-331-3p
- hsa-miR-449a
- hsa-miR-205-5p
- hsa-miR-192-5p
- hsa-miR-204-5p
- hsa-miR-200c-3p
- hsa-miR-9-5p
